# glutamate formiminotransferase deficiency

Organism: Danio rerio
Source: Alliance of Genome Resources disease annotations
Evidence codes: IEA electronic annotation

A vitamin metabolic disorder characterized by elevated formiminoglutamate in urine and plasma and variable intellectual, developmental, and hematological phenotypes that has material basis in homozygous or compound heterozygous mutation in the FTCD gene on chromosome 21q22.3.

Associated genes (1):
- ftcd (formimidoyltransferase cyclodeaminase): implicated via orthology, IEA based on FTCD (Hsa)

Identifier: DOID:0111679
Synonyms: Arakawa syndrome 1; FIGLUria; FIGLU-Uria; formiminoglutamic acidemia; formiminoglutamic aciduria; formiminoglutamicaciduria (FIGLU-uria)
Parent terms: is a vitamin metabolic disorder; is a autosomal recessive disease
